Pancreatic Fistula
Homo sapiens, DisGeNET, all sources

UMLS: C0030290
Class: Disease or Syndrome

Score below 0.1, mostly text-mined (9):
CRP SST TCF21 CORO7 ALB DNTT IL6 CPQ CELA3B
